Organism: Rattus norvegicus
Source: Alliance of Genome Resources disease annotations
Evidence codes: IEA electronic annotation

Associated genes (1):
- Tbc1d32 (TBC1 domain family, member 32): implicated via orthology, IEA based on TBC1D32 (Hsa)

Disease: Alsahan-Harris syndrome
A ciliopathy characterized by severe brain defects, including holoprosencephaly and anencephaly, ocular defects including microphthalmia/anophthalmia and cyclopia that has material basis in homozygous or compound heterozygous mutation in the TBC1D32 gene on chromosome 6q22.
Identifier: DOID:0070787
Synonyms: ALHAS
Parent terms: is a autosomal recessive disease; is a ciliopathy
